Gene set: TC-YIK
Species: Homo sapiens
Database: Harmonizome dataset COSMIC Cell Line Gene Mutation Profiles
Description: A immortal human uterine cervix-derived cell line cell that has the characteristics: Integrating HPV16, neurosecretory granules(+) (Cell Line Ontology, CLO_0050913)
Set type: cell line
Association: gene-cell line associations by mutation of gene in cell line
Measurement: gene mutation by data aggregation

Genes (565):
FKBP15, CST9L, KMT2A, NSD1, RLF, OTOP2, TJP1, ZNF770, NLRP7, NEB, LRCH1, IGF2BP3, CNTNAP3B, ZNF106, LZTR1, NRXN1, CHAMP1, CHRM4, COL11A1, KRTAP27-1, TUBA3E, ENTPD8, CCR2, DEPDC5, SOX14,
PTH1R, ZNF846, KCNB2, LHX4, PABPN1L, LOXL3, RRS1, USP19, PDCL3, APCDD1L, MYPN, MCTP1, ASTN2, ERBIN, PCDH19, LRP1, PLEKHN1, VCX3A, ATOSA, MYCBPAP, RCOR2, NSD3, DUSP26, CNDP2, TUBG1,
PHF14, TBC1D16, GJB2, MEIS3, VNN2, SYTL5, ACO2, TRIM66, CFHR2, THAP6, ITPRIP, NLRP1, TEC, NOTCH2NLA, ZNF28, ATPSCKMT, TRIM51, PSMB9, AGER, NLRX1, CCT8L2, ITPK1, ANKRD36, MAN1B1, ZNF518B,
NPHP3, IQSEC1, APC, CSMD1, ADAMTS18, RNF138, PCDHGB7, RHBDF1, RHOBTB3, CSMD2, SYNPO2L, FAM182B, SUMF2, RNASE6, TLL1, FGF6, ANKRD30B, ZNF544, ACOD1, RGL4, TSC1, GRIA1, BIK, PRIM2, ITGAD,
CEP120, CCNA2, CDK11B, SHC4, NTRK3, GABRA4, FOXN1, RABEP2, USP35, TTN, GTPBP8, DHX38, GGTLC1, LRP5, RHOBTB1, STAT1, SFXN1, WDHD1, SLC6A8, MIB1, SAXO2, ATP6V0A1, EPB41L4B, XPNPEP1, URGCP,
COL15A1, CARD14, COL27A1, MUC5AC, CBFA2T3, ZNF536, WNK1, TMEM176A, AGFG1, CACNA1H, MORC3, TSHZ3, BUD13, PGS1, SETD2, DAO, ACSM5, PPL, RNF216, EIF2B4, NCAPD2, SYNJ2, NCSTN, ZNF668, MEPE,
PTPN4, ITPR1, MYOF, IFT140, CCZ1, AP1G2, ZFHX3, YY1AP1, RPS6KA2, ARID4A, MAVS, MUC6, HEPACAM2, RAI14, UNKL, GLB1, LAMC3, PPP6R1, HR, CAPN9, ERAP1, SPOCK3, MYO1B, MUC5B, UBN1,
DDR2, NOD1, PCDH15, SDF4, ZNF501, OTX1, ZNF429, UFD1, RAB3GAP2, CDC25B, ITGA8, NTHL1, AKAP3, SUGP2, DAPK1, LNPEP, MEI1, HEATR5B, GPAT2, MLLT6, CALCR, GLYCTK, FHIP1B, NLRP2, UGT3A1,
ZFHX4, CCDC61, CCT6A, CD74, VTI1A, SLFN13, AMDHD2, SLC39A12, PGBD1, H2AC6, INPP5E, OTOP3, SH3TC1, CD40, RMND5B, EFEMP2, TCP1, MAP10, FLNC, PDE8B, IFIT1B, CYP4F11, GC, FHIP2B, MYD88,
ARSA, EHD4, PHC1, NAT10, KIF21B, CASP2, ALPK1, FITM2, BMP15, CLSTN1, ELAVL2, AK9, DNAJC30, BCAT2, FASN, CEP72, MEGF11, DCAF12L1, UBASH3A, VPS50, CYP2S1, SPTB, OR9K2, ADGRG2, ELF3,
MUC17, ANKRD36C, ERICH6B, ESF1, OR2H2, GPN1, GAS7, ZBP1, HOXB1, GFOD1, HDGF, GOLGA8IP, KDM6B, COX8C, ZNF844, SPTBN2, KMT2D, DOCK1, SHROOM2, PRSS36, HAUS6, MSGN1, ZNF660, GFRA2, SART1,
BSN, UHRF2, PCNT, RP1L1, ZNF407, TG, GGCT, OR10H4, ARHGEF19, OR14J1, SNAPC4, STRBP, TAS2R14, CRYAA, DLEC1, UBXN6, ALG12, PLXNB2, TEP1, CACNA1F, WNK2, KRTAP10-2, PARD3B, CBLN2, IGSF8,
ENO3, EEIG1, LRRC59, VCPIP1, DMXL2, CELSR1, ALDH7A1, ROPN1, RLIM, TMEM215, ERCC5, MOGAT1, GAS6, CHL1, KRT78, IL10RA, ANK2, TACC2, BTNL2, ISLR, KCNK15, LNX1, IRAG1, DCTN3, CCDC60,
ADGRG4, NEBL, JRKL, WSB1, KIF12, STK25, CDH23, CCN2, HRNR, ALKBH3, KCTD10, LAMA3, PLCD1, SNX31, ERAP2, NLK, SIM1, PLCXD2, SLFN11, ARFGEF3, CELF5, FHL1, ODAD1, TRPM5, MRFAP1,
AFAP1L1, KRTAP9-4, NDRG1, SOWAHA, RBFA, MAST4, USP25, SETD1A, NUP62, CHRNA5, ACTA1, ANP32CP, MARCKS, CENPI, MAGEA6, BMS1, CD84, SEC31B, APOL2, ZNF333, TINAGL1, EPHA1, CREB3L3, KIR3DL1, SLC6A20,
GFRAL, PCDHA8, OBSCN, NBEAL2, TUT1, ALDH16A1, NEURL1, CACFD1, CDH18, COL11A2, ZFYVE1, ATP10D, SLC25A46, MPHOSPH9, FHL2, CCDC88C, UNK, CEMIP, CD99L2, EPDR1, OR52B6, ARMC7, ITPR3, ROBO2, DDX12P,
MCF2L, COL19A1, ST18, SRPK1, DGKI, SMARCB1, SPAG16, SEMA3E, RBBP8, KIF5B, PPFIA3, SF3B2, MYO3A, RGPD4, GTF3C1, ATPAF2, CRLF3, FGD2, SH3PXD2A, SLC4A11, WDR59, KRT26, ERG, IQCN, LOXL4,
LRFN3, KCNK5, OBSL1, PDE3A, MTR, CD22, OTUD6A, BCAM, ADGRA1, NHLRC1, ZNF697, DMC1, PRB1, MCAM, TXNDC2, PI4KA, MYH6, GNB1L, MAU2, NHS, SAMD9, RSRC1, RPS6KA6, ZNF432, LILRB5,
KRT34, PAEP, HLA-B, IGSF1, TAB3, TRAF6, PITHD1, GUCY2D, DDX25, DENND2B, ZNF534, CRELD2, ZNRF4, TUBA3C, ZNF710, STRA6, CIZ1, MASP2, FXYD3, ZFAT, DPYSL5, FOXP2, MPO, TPCN1, DHX16,
AKAP9, TRIM32, IQCB1, MYH1, KCNQ5, METTL22, MCM3AP, ZZEF1, BLM, OR5D13, BMP7, CELSR2, FRMPD1, ZBTB39, NBPF10, MORN1, GLIS3, AXL, INTS7, KRTAP5-10, NCOA1, STAT4, POLM, AGBL2, GRIA3,
COL24A1, TTLL8, EHMT2, SYNM, ECE1, SEC16B, EIF2B2, FPGS, BRD1, PPRC1, GLI2, PAM, MUC2, MUC4, B3GALT2, EPHA3, ZC2HC1C, RPN1, TGM6, NCOR2, ALDH1L2, SLC22A23, CAMTA1, TESMIN, ODAD3,
CTCFL, ACD, RBM8A, ZNF480, MOGS, SPAG17, TSHZ2, SCN5A, UNC79, GUCA2A, TDRD1, ZNF391, MYO15A, UBA2, UBE2Q2, ETV6, LPIN1, TMED2, SLITRK4, RYR2, UAP1, PPFIBP2, TCHH, SLC25A20, ADGRV1,
GSTT1, ZDHHC1, APOA1, ZC3H12C, SCYL2, ZNF665, ELN, GIGYF2, TRIM2, HHIPL2, PDE9A, PAK3, SLC24A1, ENDOU, MAGIX
